Organism: Homo sapiens
Source: CellMarker 2.0
Tissue: Scalp
Condition: normal

Marker genes (4):
- ITGAX (integrin subunit alpha X): reported as CD11C; experiment (PMID 34044102)
- CD1A (CD1a molecule): experiment (PMID 31883384)
- CD86 (CD86 molecule): experiment (PMID 34044102)
- CD209 (CD209 molecule): experiment (PMID 31883384)

Cell type: Dendritic cell, Scalp
Cell Ontology: CL:0000451
Papers: Profiling the human hair follicle immune system in lichen planopilaris and frontal fibrosing alopecia: can macrophage polarization differentiate these two conditions microscopically?. The British journal of dermatology 2019 (PMID 31883384) | Scalp and serum profiling of frontal fibrosing alopecia reveals scalp immune and fibrosis dysregulation with no systemic involvement. Journal of the American Academy of Dermatology 2021 (PMID 34044102)
